# ARAP1

Organism: Homo sapiens
Source: miEAA, miRTarBase mature

microRNAs (8):
hsa-miR-874-3p, hsa-miR-18a-3p, hsa-miR-4267, hsa-miR-484, hsa-miR-4323, hsa-miR-3157-3p, hsa-miR-938, hsa-miR-6886-3p
